# positive regulation of post-translational protein modification (GO:1901875)

Organism: Mus musculus
Source: miEAA, GO Annotations indirect mature

microRNAs (4):
- mmu-miR-181a-5p
- mmu-miR-26a-5p
- mmu-miR-7578
- mmu-miR-9-5p
